# serine-type peptidase activity

Organism: Arabidopsis thaliana
Source: Gene Ontology annotations
Aspect: molecular function
Evidence codes: IDA direct assay; IEA electronic annotation; ISS sequence or structural similarity; TAS traceable author statement

Catalysis of the hydrolysis of peptide bonds in a polypeptide chain by a catalytic mechanism that involves a catalytic triad consisting of a serine nucleophile that is activated by a proton relay involving an acidic residue (e.g. aspartate or glutamate) and a basic residue (usually histidine).

Genes annotated directly (6):
- ATSBT5.2 (Subtilisin-like serine endopeptidase family protein): enables, IDA PMID:25043023; IEA
- clpP (ATP-dependent Clp protease proteolytic subunit): enables, TAS PMID:9951729
- DEG1 (DegP protease 1): enables, IDA PMID:17351117
- DEG9 (DegP protease 9): enables, IDA PMID:27274065; IEA
- SLP2: enables, IEA; ISS PMID:12702015
- SLP3 (subtilisin-like serine protease 3): enables, IEA; ISS PMID:12702015

Genes annotated directly: enables, IEA (75):
- AARE (acylaminoacyl-peptidase-like protein)
- AIR3 (Subtilisin-like serine endopeptidase family protein)
- ALE1 (PA-domain containing subtilase family protein)
- ARA12 (Subtilase family protein)
- AT1G20150 (Subtilisin-like serine endopeptidase family protein)
- AT1G20380 (Prolyl oligopeptidase family protein)
- AT1G23465 (Peptidase S24/S26A/S26B/S26C family protein)
- AT1G29960 (Peptidase S24/S26A/S26B/S26C family protein)
- AT1G30600 (Subtilase family protein)
- AT1G32950 (Subtilase family protein)
- AT1G32970 (Subtilisin-like serine endopeptidase family protein)
- AT1G32980 (Subtilisin-like serine endopeptidase family protein)
- AT1G50380 (Prolyl oligopeptidase family protein)
- AT1G53530 (Peptidase S24/S26A/S26B/S26C family protein)
- AT1G66210 (Subtilisin-like serine endopeptidase family protein)
- AT1G66220 (Subtilase family protein)
- AT1G69020 (Prolyl oligopeptidase family protein)
- AT1G76140 (Prolyl oligopeptidase family protein)
- AT2G05920 (Subtilase family protein)
- AT2G39850 (Subtilisin-like serine endopeptidase family protein)
- AT2G47390 (Prolyl oligopeptidase family protein)
- AT3G08980 (Peptidase S24/S26A/S26B/S26C family protein)
- AT3G14067 (Subtilase family protein)
- AT3G14240 (Subtilase family protein)
- AT3G46840 (Subtilase family protein)
- AT3G46850 (Subtilase family protein)
- AT3G57680 (Peptidase S41 family protein)
- AT4G10510 (Subtilase family protein)
- AT4G10520 (Subtilase family protein)
- AT4G10530 (Subtilase family protein)
- AT4G10540 (Subtilase family protein)
- AT4G10550 (Subtilase family protein)
- AT4G15040 (Subtilisin-like serine endopeptidase family protein)
- AT4G17740 (Peptidase S41 family protein)
- AT4G20430 (Subtilase family protein)
- AT4G21323 (Subtilase family protein)
- AT4G21630 (Subtilase family protein)
- AT4G21640 (Subtilase family protein)
- AT4G21650 (Subtilase family protein)
- AT4G30020 (PA-domain containing subtilase family protein)
- AT5G03620 (Subtilisin-like serine endopeptidase family protein)
- AT5G11940 (Subtilase family protein)
- AT5G24260 (prolyl oligopeptidase family protein)
- AT5G36210 (alpha/beta-Hydrolases superfamily protein)
- AT5G44530 (Subtilase family protein)
- AT5G45640 (Subtilisin-like serine endopeptidase family protein)
- AT5G45650 (subtilase family protein)
- AT5G46390 (Peptidase S41 family protein)
- AT5G58810 (miscRNA)
- AT5G58820 (Subtilisin-like serine endopeptidase family protein)
- AT5G58830 (Subtilisin-like serine endopeptidase family protein)
- AT5G58840 (Subtilase family protein)
- AT5G59100 (Subtilisin-like serine endopeptidase family protein)
- AT5G59130 (Subtilase family protein)
- AT5G59190 (subtilase family protein)
- AT5G66960 (Prolyl oligopeptidase family protein)
- AT5G67090 (Subtilisin-like serine endopeptidase family protein)
- DEG2 (DEGP protease 2)
- PLSP1 (plastidic type i signal peptidase 1)
- Plsp2A (Peptidase S24/S26A/S26B/S26C family protein)
- S1P (SITE-1 protease)
- SBT1.3 (subtilase 1.3)
- SBT3.12 (subtilase 3.12)
- SBT3.3 (Subtilase family protein)
- SBT3.5 (Subtilase family protein)
- SBT4.12 (subtilase 4.12)
- SBT4.13 (subtilase 4.13)
- SBT5.4 (Subtilase family protein)
- SBTI1.1 (subtilase family protein)
- SDD1 (Subtilase family protein)
- TPP (thylakoid processing peptide)
- TPP2 (tripeptidyl peptidase ii)
- UNE17 (Subtilisin-like serine endopeptidase family protein)
- WAV2 (alpha/beta-Hydrolases superfamily protein)
- XSP1 (xylem serine peptidase 1)

Further genes annotated to more specific terms (110):
SCPL49, SCPL51, RBL12, scpl31, scpl4, DEG11, AT5G22860, scpl16, DEG5, scpl10, RBL6, AT5G25640, AT2G18720, SCPL7, scpl30, DEG3, scpl37, SNG1, scpl5, DEG13, CLPR1, AT3G56540, LON4, SCPL15, CLPP5,
SCPL34, AT2G22960, AT1G74130, AT4G36190, DEG7, SPPA, scpl35, scpl44, CLP2, scpl36, AT5G65760, SCPL13, AT5G22960, AT2G24280, scpl41, RBL14, SCPL32, AT1G06200, scpl6, RBL7, scpl14, CLPP3, scpl28, KOM, DEG10,
scpl17, scpl29, SCPL45, scpl39, DEG4, scpl25, SCPL27, AT2G41160, AT4G36195, scpl20, DEG14, SCPL12, CLPP6, DEG15, scpl40, scpl2, RBL4, AT5G38510, LON3, EDA2, AT2G31140, AT3G56740, RBL15, BRS1, AT1G74140,
scpl3, SCPL43, LON1, CLPR4, scpl21, RBL1, RBL3, AT3G05775, AT3G28680, scpl22, RBL10, scpl50, AT1G52600, RBL2, scpl23, RBL5, SCPL19, scpl1, RBL13, scpl47, scpl46, NCLPP7, scpl18, scpl48, DEG12,
SCPL11, scpl42, SCPL9, scpl38, scpl26, scpl33, DEG8, CLPP4, AT1G09130, LON2

Identifier: GO:0008236
Parent terms: is a peptidase activity; is a serine hydrolase activity
Child terms with annotated genes: serine-type endopeptidase activity (127); serine-type exopeptidase activity (64)
